# ATF6B

Organism: Homo sapiens
Source: miEAA, NPInter mature

microRNAs (25):
hsa-miR-1184 hsa-miR-1224-3p hsa-miR-1233-3p hsa-miR-1255a hsa-miR-1255b-5p hsa-miR-1260a hsa-miR-1260b hsa-miR-129-1-3p hsa-miR-129-2-3p hsa-miR-197-3p hsa-miR-23b-3p hsa-miR-28-3p hsa-miR-3169 hsa-miR-342-3p hsa-miR-371a-3p hsa-miR-376c-3p hsa-miR-377-3p hsa-miR-4261 hsa-miR-4287 hsa-miR-513a-3p hsa-miR-548x-3p hsa-miR-606 hsa-miR-623 hsa-miR-637 hsa-miR-646
